microRNA set: NONHSAG048098
Species: Homo sapiens
Database: miEAA, NPInter precursor

microRNAs (2):
hsa-mir-421, hsa-mir-194-2
